Organism: Homo sapiens
Source: miEAA, miRTarBase mature

microRNAs (12):
hsa-miR-130a-5p, hsa-miR-23a-3p, hsa-miR-23b-3p, hsa-miR-23c, hsa-miR-2681-5p, hsa-miR-3606-3p, hsa-miR-3671, hsa-miR-513a-3p, hsa-miR-513c-3p, hsa-miR-548c-3p, hsa-miR-6849-3p, hsa-miR-7977

microRNA set: SNTG1
